RO4508344-000
Homo sapiens, Probes & Drugs

Targets (9):
- CLK4 (CDC like kinase 4): inhibitor; biochemical pActivity 6.19
- CSNK2A3 (casein kinase 2 alpha 3): inhibitor; biochemical pActivity 6.15
- ERN2 (endoplasmic reticulum to nucleus signaling 2): inhibitor; biochemical pActivity 5.78
- AAK1 (AP2 associated kinase 1): inhibitor; biochemical pActivity 6.09
- DYRK1A (dual specificity tyrosine phosphorylation regulated kinase 1A): inhibitor; biochemical pActivity 6.13
- CSNK2A1 (casein kinase 2 alpha 1): inhibitor; biochemical pActivity 6.15
- FLT3 (fms related receptor tyrosine kinase 3): inhibitor; biochemical pActivity 6.37
- CLK1 (CDC like kinase 1): inhibitor; biochemical pActivity 6.56
- CSNK2A2 (casein kinase 2 alpha 2): inhibitor; biochemical pActivity 6.27
